DGIdb Drug Targets 2026
Organism: Homo sapiens
Source: Harmonizome
Sets of proteins targeted by drugs by data aggregation

## ANTIEMETIC AGENT
Genes: TSHB

## GLYCYL-[13C3]-SARCOSINE
Genes: SLC15A1

## ANTHRAQUINONE
Genes: RXRA

## DIMETHYLFORMAMIDE
Genes: RXRA

## EFATUTAZONE HYDROCHLORIDE
Genes: PPARG

## LEUKOTRIENE D4
A leukotriene that is (7E,9E,11Z,14Z)-icosa-7,9,11,14-tetraenoic acid substituted by a hydroxy group at position 5 (5S) and a L-cysteinylglycinyl group at position 6 (6R). (Chemical Entities of Biological Interest Ontology, CHEBI_28666)
Genes: RGS4

## DIENOGEST
Genes: PGR, ESR1

## SCH-900229
Genes: PSEN1

## FLT3 INHIBITOR FF-10101 SUCCINATE
Genes: FLT3

## NITIDINE CHLORIDE
Genes: TOP1

## AZD-3043
Genes: GABRG3

## COMPOUND 1 [PMID: 26055709]
Genes: PDE12

## COMPOUND 32 [PMID: 38047891]
Genes: GPR183

## GM-CSF-ENCODING ONCOLYTIC ADENOVIRUS CGTG-102
Genes: CSF2

## BMS-816336
Genes: HSD11B1

## COMPOUND 5 [NOBLE ET AL., 1992]
Genes: INPP5A

## GTP
Genes: GPR17

## ORNITHINE DECARBOXYLASE INHIBITOR
Genes: MYC

## TAUROLITHOCHOLIC ACID-3-SULPHATE
Genes: GPBAR1, TAS2R1, TAS2R46, TAS2R14

## COMPOUND 58 [PMID: 25037917]
Genes: SLC6A7, SLC6A3

## PROGUANIL
Genes: PDF, CYP2C19

## BAY-439
Genes: PLA2G5

## PALIPERIDONE PALMITATE
Genes: HTR2A, DRD2

## FLUPHENAZINE DECANOATE
Genes: DRD2

## [32P]MRS2500
Genes: P2RY1

## AMONAFIDE
Genes: TOP2A, TOP2B

## ANTI-CD7 CAR T CELLS PREPARATION
Genes: CD7

## VANIN-1 INHIBITOR [PMID: 33196323]
Genes: VNN1

## ORG-34517
Genes: NR3C1

## PRAMIPEXOLE DIHYDROCHLORIDE
Genes: DRD4, DRD3, DRD2

